Organism: Mus musculus
Source: Gene Ontology annotations
Aspect: biological process
Evidence codes: IEP expression pattern

Genes annotated directly (2):
- Irx1 (Iroquois homeobox 1): involved in, IEP PMID:17875669
- Irx2 (Iroquois homeobox 2): involved in, IEP PMID:17875669

GO term: proximal/distal pattern formation involved in metanephric nephron development
The regionalization process in which specific areas of cell differentiation are determined along a proximal/distal axis of a nephron in the metanephros. The proximal/distal axis is defined by a line that runs from the center of the kidney (proximal end) outward (distal end).
Identifier: GO:0072272
Synonyms: proximal-distal pattern formation involved in metanephric nephron development; proximal/distal metanephric nephron patterning
Parent terms: is a proximal/distal pattern formation involved in nephron development; is a pattern specification involved in metanephros development; part of metanephric nephron development
